Organism: Arabidopsis thaliana
Source: Gene Ontology annotations
Aspect: biological process
Evidence codes: IBA biological aspect of ancestor

Genes annotated directly: involved in, IBA (4):
- AT3G02370 (tRNA-splicing endonuclease subunit)
- AT3G45577 (tRNA-intron endonuclease)
- SEN1
- SEN2 (splicing endonuclease 2)

GO term: tRNA-type intron splice site recognition and cleavage
RNA processing that begins when the tertiary structure of a tRNA type intron is recognized, and ends when the endonucleolytic cleavage of the RNA at both the 5' and 3' splice sites occurs.
Identifier: GO:0000379
Parent terms: is a RNA processing; part of tRNA splicing, via endonucleolytic cleavage and ligation
